# cfa-miR-8833

Organism: Canis lupus familiaris
Source: miRDB v6.0
Method: targets predicted by MirTarget, scored from 50 to 100; a score above 80 is most likely real

Predicted targets, score 80 to 90 (6):
ARHGEF33, IGSF6, MEOX1, SHE, STX19, UBXN7

Predicted targets, score 90 to 100 (1):
CHMP1B

Transcript models since retired from RefSeq, score 80 or more (4):
- XM_532231
- XM_546192
- XM_014110128
- XM_014114554
